Organism: Xenopus laevis
Source: Alliance of Genome Resources disease annotations
Evidence codes: IEA electronic annotation

Associated genes (3):
- usp8.L (ubiquitin specific peptidase 8 L homeolog): implicated via orthology, IEA based on USP8 (Hsa)
- usp8.S (ubiquitin specific peptidase 8 S homeolog): implicated via orthology, IEA based on USP8 (Hsa)
- avpr1b.S (arginine vasopressin receptor 1B S homeolog): marker via orthology, IEA based on AVPR1B (Hsa)

Disease: ACTH-secreting pituitary adenoma
A functioning pituitary adenoma that characterized by excess cortisol a primary cause of Cushing's syndrome.
Identifier: DOID:7004
Synonyms: ACTH Producing Pituitary Adenoma; ACTH-producing pituitary adenomas; ACTH-Secreting Pituitary Adenomas; Corticotroph Adenoma; Corticotroph Adenomas; corticotropinoma
Parent terms: is a functioning pituitary adenoma
